# Human Inh L1-2 VIP PTGER3

Organism: Homo sapiens
Source: Enrichr library Allen Brain Atlas 10x scRNA 2021
Set type: marker genes of a cell type
Resource: https://portal.brain-map.org/

Up-regulated or higher (137):
ACAD10, ACVR2B, AGPAT1, ALDH2, ALDOC, ANKFN1, ATP5MC2, ATP6AP2, B3GALNT1, B3GAT1, BCL9, BRI3, C22orf39, CBX1, CCT7, CDIPT, CDK5RAP2, CDS2, CELF3, CERS5, CHGB, COCH, COIL, CREG1, CSPG5,
DEK, DHX40, DNAJB2, DNAJC27-AS1, DPYSL3, DTX1, DUSP26, EBPL, ENTPD6, ERO1A, GANAB, GNA11, GPD2, HMGN1, HMGN2, HSDL1, HSPA13, IFT43, INSIG1, KDM6B, KLHL11, KLHL13, KLHL9, L3MBTL1, LINC01060,
LOC100129620, LOC100288798, LOC101927314, LOC105370499, LOC105376439, LOC105379146, LPCAT1, LRCH2, LYPLAL1, MAGEH1, MAT2B, MB21D2, METTL4, MID1, MIR181A2HG, MT-ND2, MTMR6, MZT2B, N4BP2, NAGK, NAP1L3, NCOA3, NFE2L1, NPR3, NRXN2,
PCDH11Y, PER3, PHF10, PIANP, PITPNM3, PLPP5, PNMA8A, PODXL2, POT1-AS1, PPM1F, PPP2CB, PRRC2B, PTGER3, RDX, RGS2, RPL10, RPL13, RPL18, RPL23A, RPL28, RPL6, RPLP0, RPLP1, RPS11, RPS5,
RUSF1, SCN5A, SCOC, SEMA4G, SKA2, SLC10A4, SLC39A6, SLC6A11, SMARCD3, SMIM17, SYT10, SYT17, TERF2IP, THAP2, THTPA, TM2D3, TMBIM6, TMCO1, TMED2, TMEM106C, TMEM127, TMEM130, TMEM35A, TRIM23, TSPAN3,
TSTD3P, TXNDC15, TXNRD1, UBE2N, USP11, USP49, WNK3, WWP2, YARS2, YBX1, ZDHHC22, ZNF362

Down-regulated or lower (14):
- ICA1 (islet cell autoantigen 1)
- ANKRD34C-AS1 (ANKRD34C antisense RNA 1)
- FLRT2 (fibronectin leucine rich transmembrane protein 2)
- ARAP2 (ArfGAP with RhoGAP domain, ankyrin repeat and PH domain 2)
- FAM135B (family with sequence similarity 135 member B)
- PBX1 (PBX homeobox 1)
- NFIX (nuclear factor I X)
- CLVS2 (clavesin 2)
- SV2B (synaptic vesicle glycoprotein 2B)
- MCTP1 (multiple C2 and transmembrane domain containing 1)
- RYR2 (ryanodine receptor 2)
- GRM5 (glutamate metabotropic receptor 5)
- VIP (vasoactive intestinal peptide)
- TMEM132D (transmembrane protein 132D)
